# protein-RNA sequence-specific adaptor activity

Organism: Xenopus tropicalis
Source: Gene Ontology annotations
Aspect: molecular function
Evidence codes: IBA biological aspect of ancestor

A protein adaptor activity characterized by the capacity to selectively recognize and interact with RNA molecules in a sequence-specific manner. Entities possessing this activity typically exhibit discerning binding preferences for specific nucleotide sequences within RNA molecules, enabling the identification and engagement of distinct RNA motifs or structural elements. This function is integral to various biological processes, including RNA processing, transport, and regulatory mechanisms, contributing to the specificity and precision of cellular RNA-related activities.

Genes annotated directly: enables, IBA (6):
zfp36 zfp36l2l.2 XB5726464 zfp36l2l zfp36l2 zfp36l1

Identifier: GO:0160134
Parent terms: is a protein-RNA adaptor activity
